Organism: Homo sapiens
Source: DSigDB
Evidence: PubChem bioassay activity

Targets (11):
- BCL2L1 (BCL2 like 1)
- CTDSP1 (CTD small phosphatase 1)
- DNMT1 (DNA methyltransferase 1)
- DUSP3 (dual specificity phosphatase 3): IC50_Mean 3.22 uM
- GSTO1 (glutathione S-transferase omega 1)
- MCL1 (MCL1 apoptosis regulator, BCL2 family member)
- PLK1 (polo like kinase 1): Potency 8.4368 uM
- PTPN11 (protein tyrosine phosphatase non-receptor type 11): IC50_Mean 0.518 uM
- PTPN22 (protein tyrosine phosphatase non-receptor type 22): IC50 4.48 uM
- PTPN5 (protein tyrosine phosphatase non-receptor type 5): IC50_Mean 19.0 uM
- SENP8 (SUMO peptidase family member, NEDD8 specific)

Compound: Succimer
